# stratum granulosum

Organism: Homo sapiens
Source: Harmonizome dataset TISSUES Text-mining Tissue Protein Expression Evidence Scores
Set type: tissue
Association: protein-tissue associations from automated text-mining of biomedical literature
Measurement: association by text-mining

A layer of granular cells lying immediately above the stratum germinativum in most parts of the epidermis. (BRENDA Tissue and Enzyme Source Ontology, BTO_0000361)

Genes (143):
FLG, LORICRIN, IVL, TMEM79, SPINK9, SPINK5, LYPD5, SPINK6, KLK7, KLK6, NIPAL4, KLK5, CST6, MRGPRD, OCLN, CDSN, CLDN1, CLDN7, KLK12, TGM3, CASP14, CLDN4, KRT1, KRT10, KRT16,
GBA1, SYMPK, SH3GLB2, CALML3, ASPRV1, CGN, SPRR3, TGM1, HAL, KLK13, FLG2, CA4, TJP1, CALML5, ALDH3A2, TCHH, DNASE1L2, KLK14, CTSV, TGM5, LGMN, DSC1, KRTDAP, RPTN, SBK1,
SLC27A4, DSG1, PADI2, CA14, HRNR, GJB3, DNASE1, FOXN1, SCEL, GJB4, AQP3, LYPD3, CSTA, CA13, KRT9, GJA1, KRT5, CASP10, KLK8, SERPINB7, S100A7, PSAP, MPDZ, KLK1, RNASE7,
CA12, MEP1B, F2RL1, MEP1A, KLK4, CHRNA3, UGCG, PLA2G10, CA5A, SPRR1B, CLEC6A, ALOX15B, LAP3, SDF4, NGF, DEFB4A, CTSL, STS, KRT7, PKP1, SLPI, MARVELD2, ADNP, IL31, GRM8,
PLA2G2A, PDZK1IP1, EPB41, AQP9, ACP3, APAF1, CA5B, DSC2, PADI4, SLURP1, SLC1A1, PRSS8, ATP6V0A1, SNCG, NOTCH1, MTSS1, ABHD14A, ACP2, CDK5, SLC6A6, CLCA4, KRT13, AQP7, CA8, UGP2,
DSC3, KLK11, KRT4, NR5A2, CDKN2B, CLCA2, KLK2, F11R, GALP, SLC16A7, ANPEP, GAD1, LPP, ST14, SLC16A1, CCK, CLEC2A, FCGR3A
